abolished leptomycin B binding
Schizosaccharomyces pombe, PomBase single-locus phenotype annotations

A molecular function phenotype in which leptomycin B binding by a gene product does not occur. The affected gene product may be encoded by the mutated gene, or by a different gene.

Identifier: FYPO:0001863
Synonyms: abolished LMB binding; leptomycin B binding abolished
Parent terms: is a binding phenotype

Genes whose perturbation gives this phenotype (1):
- crm1 (karyopherin/importin beta family nuclear export signal receptor Crm1): crm1-K1 (amino_acid_mutation, Not assayed or wild type, Enzyme assay data) PMID:10430904
